Gene list: Vascular endothelial cells in Lung
Species: Homo sapiens
Database: Enrichr library Descartes Cell Types and Tissue 2021
Set type: marker genes of a cell type
Resource: https://descartes.brotmanbaty.org/bbi/human-gene-expression-during-development/

Genes (54):
ESM1, SHROOM1, CD93, PRND, FCN3, SOX7, MADCAM1, EDN1, RGCC, SLC22A10, BTNL9, COLEC10, TMEM100, MMRN2, SLC22A24, NEURL1B, MIR4454, NOTCH4, KIT, APLNR, RNGTTP1, RNU6-570P, ULBP2, APLN, VWF,
PLK2, S100A3, ULBP1, DPEP1, RN7SL69P, PLGLB1, MYOC, ACE, CLEC1A, MUC19, TCIM, CLEC3B, RXFP1, RN7SL517P, PRX, SLC22A25, JAM2, CD300LG, ANO2, TCF15, GPIHBP1, SNOU13, LHX6, FOXS1, SELE,
ADORA2A, NPR3, NOSTRIN, IL33
